# hsa-miR-1281

Organism: Homo sapiens
Source: Harmonizome dataset TargetScan Predicted Conserved microRNA Targets
Set type: microRNA
Association: target gene-microRNA associations predicted using conserved miRNA seed sequences
Measurement: association by computational motif search

microRNA 1281. microRNAs (miRNAs) are short (20-24 nt) non-coding RNAs that are involved in post-transcriptional regulation of gene expression in multicellular organisms by affecting both the stability and translation of mRNAs. miRNAs are transcribed by RNA polymerase II as part of capped and polyadenylated primary transcripts (pri-miRNAs) that can be either protein-coding or non-coding. The primary transcript is cleaved by the Drosha ribonuclease III enzyme to produce an approximately 70-nt stem-loop precursor miRNA (pre-miRNA), which is further cleaved by the cytoplasmic Dicer ribonuclease to generate the mature miRNA and antisense miRNA star (miRNA*) products. The mature miRNA is incorporated into a RNA-induced silencing complex (RISC), which recognizes target mRNAs through imperfect base pairing with the miRNA and most commonly results in translational inhibition or destabilization of the target mRNA. The RefSeq represents the predicted microRNA stem-loop. [provided by RefSeq, Sep 2009] (NCBI Entrez Gene Database, 100302237)

Genes (12):
PDXP DAG1 HDAC4 SYNCRIP ZDHHC8 PTPRD C19orf81 RTN2 WNT3A SHISA6 GRIN1 NMNAT2

Link: http://www.targetscan.org/cgi-bin/targetscan/vert_70/targetscan.cgi?mirg=hsa-miR-1281
